Organism: Mus musculus
Source: CellMarker 2.0
Tissue: Adipose tissue
Condition: normal

Marker genes (6):
- Spi1 (Spi-1 proto-oncogene): experiment (PMID 29925944)
- Ptprc (protein tyrosine phosphatase receptor type C): experiment (PMID 31003944)
- Gata2 (GATA binding protein 2): experiment (PMID 29925944)
- Thy1 (thymus cell antigen 1, theta): experiment (PMID 29925944)
- Kit (Kit proto-oncogene receptor tyrosine kinase): experiment (PMID 29925944)
- Slamf1 (signaling lymphocytic activation molecule family member 1): experiment (PMID 29925944)

Cell type: Hematopoietic cell, Adipose tissue
Papers: A stromal cell population that inhibits adipogenesis in mammalian fat depots. Nature 2018 (PMID 29925944) | Identification of functional lipid metabolism biomarkers of brown adipose tissue aging. Molecular metabolism 2019 (PMID 31003944)
